GO term: DNA-(abasic site) binding
Species: Candida albicans SC5314
Database: Gene Ontology annotations
Description: Binding to a DNA site that has neither a purine nor a pyrimidine base. Apurinic sites can form spontaneously or when DNA glycosylase removes a damaged base.
Identifier: GO:0140431
Synonyms: DNA AP site binding; DNA-(apurinic site/apyrimidinic site) binding
Parent terms: is a damaged DNA binding
Aspect: molecular function
Evidence codes: IBA biological aspect of ancestor

Genes annotated directly (1):
- CAALFM_C103270WA (putative peptide hydrolase): enables, IBA
